Gene set: Junctional_zone
Species: Homo sapiens
Database: Enrichr library Jensen TISSUES
Set type: genes or proteins expressed in a tissue or cell type
Resource: http://tissues.jensenlab.org/

Genes (25):
ASCL2, BAHD1, CSH1, CSH2, ESRRB, F11R, FBXL12, GCM1, GJA1, GJA5, GJB2, GJB3, GJB5, IGF2, JAM2, JAM3, PCDH12, PHLDA2, PLAC9, PRL, RTL3, RTL9, TFAP2C, TFEB, TJP1
